Organism: Homo sapiens
Source: Harmonizome dataset GO Cellular Component Annotations 2025
Set type: cellular component
Association: gene-cellular component associations from curated gene annotations
Measurement: association by literature curation

Genes (59):
RAB37, CEACAM8, LAMTOR1, PSEN1, STOM, CPNE1, CDC50A, MANBA, RAB44, LAMP1, HFE, VAMP8, VAMP1, PIGR, NDUFC2, LAMP2, MAGT1, TMEM179B, CD63, VNN1, BST2, RAB5C, NCSTN, GAA, CKAP4,
ATP11B, ATP6V0C, DNAJC13, CEACAM6, CPNE3, MGST1, ATP8A1, GLIPR1, ARL8A, SYNGR1, VAPA, SNAP29, C3AR1, VAMP7, SURF4, DNAJC5, B4GALT1, ACP3, SLCO4C1, LPCAT1, RAP1B, PRCP, ABCA13, IRAG2, CD68,
ITM2C, AZU1, DDOST, FPR1, SFTPA2, TOM1, CMTM6, NFAM1, RAB3D

Set: azurophil granule membrane
The lipid bilayer surrounding an azurophil granule, a primary lysosomal granule found in neutrophil granulocytes that contains a wide range of hydrolytic enzymes and is released into the extracellular fluid. (Gene Ontology, GO_0035577)
Link: http://amigo.geneontology.org/amigo/term/GO:0035577
